Transcription factor: BHLHA9 (basic helix-loop-helix family member a9)
Species: Homo sapiens
Database: ChEA3 tissue library, cervix
Content: genes co-expressed with the factor in samples of this tissue

Co-expressed genes (300):
CTB-147N14.4, CTB-147N14.7, HIPK4, NMRK2, F2, XXBAC-BPG111L9.11, LINGO3, CASKIN1, SLC25A47, IGFALS, CATSPERD, IL17C, FUT5, PRSS57, DYNLT4, GH1, ALYREF, LSMEM2, TRIM80P, OVOL3, RP5-1189B24.1, RSPH6A, TMEM235, MFRP, MAMDC4,
RP11-44N21.2, GRIN3B, RP13-766D20.1, RNF225, FBXL9P, B4GALNT2P1, PDIA2, GREP1, OR4D1, CIMIP2A, COX6CP7, CDH16, RP11-20I23.3, RP11-474C8.3, SMPD4P1, RP11-496I2.8, RPS2P52, C19orf67, PADI6, DNASE1L2, MYBPC3, BEST2, ADRA2B, MED6P1, BP-2171C21.4,
STPG3, NAMPTP2, GFRA4, MYCLP2, CICP11, SEMA3G, GH2, NPW, THOC6, MYADML2, TRPM5, MTND4P7, PABPN1L, GTSF1L, HBZP1, CILP2, CTB-180A7.8, TBC1D3P6, ANTKMT, RP11-144G6.13, DUX4L13, APC2, PTCRA, C8G, HRH3,
TSNAXIP1, PAXBP1P1, CICP8, CIAO3, PLEKHF1, AC002314.4, C3P1, WDR73, RP11-12A20.4, LGR6, CTD-2396E7.7, RP11-216L13.21, AP000936.5, AP000350.7, RAB26, SHISA8, CRACR2B, CCDC78, PROB1, TENT5B, TAS1R3, BBC3, SLC7A5P1, CATSPERQ, THA1P,
NTF6A, SLC22A6, AC083822.2, SPSB2, SNRPGP1, OR1D2, GS1-393G12.13, MYO7B, PMS2P2, AP5B1, RP11-216M21.1, TNFRSF12A, RPL7AP64, RGS9BP, MIEF2, TEDC1, NPAS1, DAP3P1, SERTAD1, PRR25, JUNB, TSSC4, CARD9, MKRN6P, PPP1R27,
AC005102.1, THAP7, ZNF619P1, FZD9, HCFC1R1, H2AC25, IER2, CELA3A, TIGD5, CLIC4P2, RP11-153F5.3, RP11-452D2.2, GTF2IP13, RP11-1079K10.1, OR4G11P, SOCS3, GPR32P1, AC026954.6, KB-226F1.4, AC009502.1, TPRN, CDT1, RP11-599B13.8, TSSK1A, C8orf82,
PYDC1, PHB2, WDR97, LHB, CYP2T1P, CTC-398G3.1, C16orf90, PEX11G, TIMM29, GPR62, AC007136.1, AJM1, ZFPM1, PSMB11, FASTKD4, XXBAC-BPG111L9.8, RPS24P14, ARHGAP23P1, H2AC4, LRRC14, EMID1, H4C2, RP11-116B19.2, BICDL2, ARMC7,
TRAPPC14, GFUS, DUS1L, RP11-154P18.2, PVALEF, HAGHL, CTD-2571L23.9, AC090283.3, SPNS2, RP11-761B3.1, OOSP1P1, SPACA4, SLC33A2, TMEM150A, AL031601.5, SLC26A1, PUSL1, RP11-216M21.4, GMPPB, ABHD17AP3, LENG9, RANBP1, APBA3, C19orf25, GPT,
NUBP2, CTB-60B18.10, ART5, ZNF123P, DNLZ, DIPK1B, CIMAP1B, SLC16A3, RHBDL1, CBARP, AC002310.13, H2AC19, SLC39A13, RP11-762N20.1, SPHK1, METRN, TRPC2, HRC, EME2, IER5L, JMJD4, SMIM29, STK11, RP4-655L22.4, UAP1L1,
DALRD3, RP11-815J4.5, RP4-607J2.1, ARFRP1, NDUFA3P2, RP11-831F12.4, RP11-582E3.5, SLC25A10, RP11-822E23.6, H2AC7, TMEM184A, HBM, H4C5, RP11-678B3.1, TRMT61A, ALKBH2, XIRP1, CHCHD2P3, ABHD17A, FUOM, NCAPH2, PTGER1, RNF151, RP11-461O14.3, RPS20P31,
MYL5, ABHD14A-ACY1, MTND1P16, C5orf63, RP11-416A17.1, TMEM107, GPS1, PRAP1, CPA1, SAMD11P1, PRR35, ABHD16B, NAPRT, RP11-549B18.3, ZNF8-ERVK3-1, ACTN3, GADD45B, FUT7, CCDC74BP1, GPR152, ASB10, ASPSCR1, SLC25A25, RIMBP3, VWA5B2,
N4BP3, MYLK2, C22orf15, PISD, HES1, H2AC11, BAIAP2, APRT, PCYT2, TTI2, SPMAP1, BRICD5, RP5-964H19.4, LRWD1, PLK3, NOTUM, PIM3, RP11-613E4.5, TULP2, IMMP1LP3, RP5-1119A7.11, TOR2A, TBL3, ST13P21, RP11-727F15.14
